Organism: Homo sapiens
Source: Enrichr library Rummagene signatures
Set type: gene sets mined from supplementary tables of open-access papers
Resource: https://rummagene.com/

Labelled down (11):
ANAPC4, CDKN3, DELE1, GRN, NUDT6, PRDM14, ROR1, TMEM135, UTP4, VTCN1, ZNF280C

Gene set: PMC3145766-pone.0022856.s007.xlsx-Down-reg-overrep-bp-BINGO-Unnamed 33
Study: PMC3145766
